Set: Electron Transport Chain Deficiencies, Mitochondrial
Species: Homo sapiens
Database: Harmonizome dataset DisGeNET Gene-Disease Associations
Link: https://www.disgenet.org/browser/0/1/0/C0949855
Set type: disease
Association: gene-disease associations curated from genetic association studies
Measurement: genetic association by data aggregation from genome-wide association and other genetic association studies

Genes (10):
- COQ9 (coenzyme Q9)
- POLG (DNA polymerase gamma, catalytic subunit)
- NOS2 (nitric oxide synthase 2)
- NUBPL (NUBP iron-sulfur cluster assembly factor, mitochondrial)
- SCO1 (synthesis of cytochrome C oxidase 1)
- MGME1 (mitochondrial genome maintenance exonuclease 1)
- MPV17 (mitochondrial inner membrane protein MPV17)
- NOL3 (nucleolar protein 3)
- FOXRED1 (FAD dependent oxidoreductase domain containing 1)
- SOD2 (superoxide dismutase 2)
